vascular
Homo sapiens, Harmonizome dataset GeneRIF Biological Term Annotations

Set type: biological term
Association: gene-biological term associations from literature-supported statements describing functions of genes
Measurement: association by literature curation

Genes (1266):
PROC, GRP, CORT, CYBA, HLA-G, KIFC1, ADAM17, SH2B3, WT1, AIM2, KL, PTTG1, PSMB8, KRT18, P2RY2, S100A9, MB, ACO1, GNA13, PIM1, EIF2AK2, UCP2, LRP6, ADAM10, RPS6KB1,
STAB1, CPB2, SERPINF1, MIR132, HSF1, FN1, TGFBR2, NHERF2, LAMC2, SRC, IL33R, MAGI1, MYD88, MIR181A2, NF1, PTPA, CYP2C19, LILRB2, HBEGF, GATA2, CDKN1C, IL1B, SERPIND1, XAF1, ADRA1D,
CCBE1, CTTN, RMDN3, GSTO1, TIE1, BMP1, HABP2, CCL3, DNMT1, FGF23, ADAM33, TIMP4, GCH1, HSPA4, CFP, VCAM1, CR1, HBA1, CD46, TIMP2, EIF4E, F11R, ETS1, SDC2, SNAI2,
P2RX7, VASH1, MTR, CCN1, KLF15, AK1, TNFRSF1B, PALLD, NEWENTRY, F3, CDH13, SMAD3, SEMA3B, PEBP1, JUN, GPER1, ACTN4, SOD2, PRKD1, CYSLTR1, SERPINB9, EPHA1, HDC, OCLN, ERN1,
CHUK, MYH11, SQSTM1, FBXO32, MIR210, HNF4A, NLRP3, VEGFD, PRNP, ZC3H12C, VASN, IER3, F2, AVP, MAP3K5, PROKR2, TJP1, PTGIR, FADS2, IL6ST, NR1H3, TP63, CCN3, LYN, TGIF1,
CYBB, FHOD1, COMT, PROCR, PPARG, IL1R2, MAOA, S100B, SP3, BECN1, S100A4, FLT1, ATOH7, RACK1, ADRB1, NRG1, PSEN1, AOC3, DEPP1, NFAT5, PSAP, ANGPTL6, MIR663A, ST8SIA1, BMPR1A,
IL23A, PDGFB, IL17A, SLC29A1, ADORA2B, CRP, FHL2, LIMK1, NOXA1, SLC2A9, SOD1, ELAVL1, GPR68, VASH2, AMOT, WTAP, PATZ1, ID2, BCL2L1, BDKRB2, CCNE1, C3, KRT8, PTPRJ, FGA,
APOE, LGALS3BP, POU5F1, FCGR1A, BIRC2, S100A12, HRH1, BCAT2, SLC12A2, HSD11B2, NDP, CCL7, NPTX1, ITGAM, CD40LG, PF4, HLA-DPB1, CREB1, RASA1, PIK3CG, NPPB, RAF1, FLNA, HEY1, CHI3L1,
GSK3B, SEMA3F, ENPP2, PLAU, PRKCE, GLP1R, USF2, HIPK2, ALOX15B, TLR4, F2RL3, SDC4, ADA, CEBPA, SYK, CD38, TP73, FOXC2, CD248, STAB2, VTN, LGALS1, ARG2, CD59, HBA2,
HSPA6, RHOA, P2RY1, FABP4, CLIP1, EDN1, NOX4, GAS6, GPR12, INHBA, DKK1, EDN2, MFN2, PCNA, GRPR, KCNC4, JAM3, IGFBP1, LEP, CDH1, LPA, CDH5, CASP3, UBIAD1, TNNT2,
DPP4, SAMHD1, APOL6, BACE1, CIAPIN1, LTA, TRPM2, MMP13, AKT1, TNFRSF12A, E2F1, LYZ, ANGPTL4, ADORA2A, CXCR2, HRAS, P2RY12, TJP2, ADAM15, NME2, CDK5RAP3, CYP2C9, FASLG, INSR, GP1BA,
ARHGEF25, SPHK1, CTNNA1, LPXN, PARD6A, LGALS4, GPX4, ITGAL, PECAM1, C1QBP, ARFGEF2, TRPC5, SNAI1, IL1RN, LYVE1, KIT, PLA2G2A, NPY1R, ITGB5, ELP1, TGFBR1, KITLG, F9, CYLD, ACAN,
RASSF5, SIGMAR1, GPX3, SCARB1, IL17F, KLF6, SERPINA4, AGTR2, CAMLG, AIMP1, KLC1, MIR10A, IGF2, DDX6, GPR6, PPARD, KRIT1, VDR, EMILIN1, HLA-DQA1, RIGI, CDKN1B, CYP11B2, VCAN, ZBTB7C,
MAPK14, MYBL2, NCAM1, ALOX15, CLCN3, PTHLH, RHO, TNFRSF11A, ITGA2B, TXNRD1, BGN, TGFA, GPR132, CTNNAL1, CCN4, HNRNPK, FGFRL1, ESR2, PPARGC1A, SCNN1A, YBX1, COLEC12, LCP1, ITGB4, NOS3,
NME1, PARD3, ELN, BDKRB1, CAPN1, SLC22A3, CLEC14A, CTSB, DAB2IP, ITGB1, ADRB2, MAPK8, ITGA3, SOCS1, TRPC4, ALOX5, VEGFC, PIK3CA, TNFRSF11B, ROBO4, IRS1, RNASE3, LILRB1, IGFBP3, PFN1,
PLAUR, APOH, BGLAP, ITGB8, PTH, SLIT2, CXCL8, STAT1, PLA2G4A, RETREG1, EXOC6, NPM1, SERPING1, NINJ2, LPAR1, APOC3, INS, TGFBI, C5, ARF1, MX1, TNFRSF19, MTOR, IGFBP6, FLT4,
PREB, CLEC11A, ADM2, CCNE2, PRTN3, MYC, MAVS, RARRES2, VIPR1, ADA2, RAP1B, SLC16A4, EGR3, QKI, PTGER4, CETP, SLC6A4, CD93, POSTN, MTHFR, ATF2, NR4A3, TLR8, UTS2R, NFATC2,
IGFBP7, PODN, ETS2, RXYLT1, CD9, SYP, FGF2, GATA6, DEFB4A, PRKCB, SEMA3A, ATM, PDE10A, CCND1, HSPB2, CCL2, NRP2, CFB, CITED2, FGFR1, DDT, JAK2, MLST8, GHSR, MET,
CD24, MIR424, NOTCH2, SELP, COL3A1, SOX2, CRPPA, RAC1, GAA, HLA-A, ANPEP, PON2, CHN2, SPRY2, ASPM, HLA-E, NPHS1, CTSS, SP1, MAPK11, HSPB1, UPF1, AIF1, TRPM6, HPSE,
NPY, MMP19, MIR146A, RIPK4, ADRA1B, ALDH2, PTGER3, F2RL1, ENPP4, NOD1, NEFL, EGF, CCNA1, GCG, FOXO3, SH3GL3, DCBLD2, CFH, ZFP36, CLDN5, EGFL7, NQO1, CREG1, SAA1, IL4,
HFE, ROCK1, LAMB3, P2RX1, TGFB1, EPHA2, MMP8, KLK6, MCM4, EP300, MGMT, ARF6, ZFP36L1, ID3, RNF213, BMAL1, BTC, SIRT1, EPOR, HP, HDGF, ICAM1, KCNA3, C4B, KIF17,
NES, CHAT, SRI, ACKR1, TGFB2, MEF2C, AZU1, PRCP, UCN2, TBK1, TFAP4, ABCA1, PDGFA, SNCG, SREBF2, CCM2, CXCL12, TYMP, S100A10, CCDC88A, COL18A1, CCKAR, RNLS, HCAR2, AR,
CXCL13, NHERF4, PRKACA, PTCH1, TBX5, YBX3, LTBR, PDGFRB, APOM, CLU, EPAS1, CYP1B1, NOS1, SCUBE1, DUSP5, ING4, TLR2, TWSG1, LGALS3, CXCL10, ENTPD1, PTGIS, TREML1, KRT20, BCAT1,
BAX, HOXA1, CDKN1A, RNASE1, CD160, IDO1, POU1F1, ARG1, NR1H2, SOCS3, OPRM1, CTNND1, RHEB, FAM3A, CALCA, VWF, HSD11B1, JAG1, PROKR1, ST2, PTH1R, STAT4, CASR, SYNM, RAP1A,
TEK, NUCLEOLIN, PODXL2, TFAP2C, IFNB1, NRP1, TNFSF14, CYP19A1, TNFSF12, SFTPB, FCGR2B, APP, ATP7A, KCNJ5, F11, HTR2A, CFTR, MIR100, MEOX2, NMS, CNN1, SERPINA12, SLC20A1, RALBP1, FOLH1,
TNFRSF6B, SDHB, S1PR1, SMAD2, ICOS, MIR24-1, HAMP, C5AR1, MIR155, ARHGAP24, NR3C2, KCNMA1, CXCR3, ADRA2C, ADORA1, AHSG, FKBP1B, NEDD4, EFNB2, ATP10D, IL6, MIF, SKIC3, PDE4D, CYGB,
NPPC, SHBG, WNT1, PLXNB1, CX3CR1, GP6, TBXA2R, GNA12, CMA1, GREM1, TEAD4, SEMA4D, STAT3, RORA, ABO, NFKB1, EGFR, FGL2, TNC, APOB, LGALS9, CTRL, RXRA, VEGFB, MRTFA,
RSAD2, CEACAM1, GC, EPHB4, CYP2J2, ORAI1, HOXA9, CRIM1, RPTOR, RBP4, TNFSF15, HRH2, IL32, MMP14, ENPP1, RHOB, MT-CO2, SLC23A2, ADRB3, GNAQ, MAP3K7, CCN2, C1QTNF3, LCN2, ID1,
PXN, TDG, CELA1, B4GALNT2, PIN1, TRPC1, MSH2, CD44, PGF, S1PR3, CXCL16, CYP46A1, NFATC1, ATP5PF, SGK1, MGP, TERT, FGF18, NOS2, HSPA8, KLF2, DEFA1, FMNL2, IL6R, SORL1,
TXNDC15, VASP, SOST, IFNA1, PRKG1, S1PR2, PON1, CD68, ANG, MDK, MIR320A, RCAN1, F8, PTX3, ADRA2A, DLL4, RASGRP3, IGFBP5, KRT19, OSCAR, TLR7, PROK2, KCNK5, SGPP1, MIR638,
KMT2A, PXDN, IRF3, PIK3CB, IL33, ABCC8, NOTCH3, ECSCR, UCHL1, SMPD2, LMNA, KIF6, SMAD1, SHC1, PLA2G6, TNFSF11, PPARA, PODXL, OSM, DSP, MIR15A, SERPINB5, LGALS2, SUMO4, CTSD,
BCL2, PRDX2, PTPN6, CLEC4M, HLA-DRB1, TIAL1, ATP5F1A, MTNR1A, GSR, CCKBR, HOXA5, PPP1R1A, MAP1LC3B, AXL, YY1, PF4V1, POLDIP2, ZYX, NOX1, F5, MBL2, ARHGEF2, GJB1, IFNA2, ITGB3,
GPBAR1, BMP2, DCN, WDR1, CXCR4, SIRT6, LOX, LTB, PTGDR, PAPPA, PGR, MPRIP, ABCG1, KCNQ5, APOD, HSPA1A, ANGPTL2, VEGFA, PTK2B, LRP1, RPGRIP1L, BMP7, GJA1, EEF2K, CX3CL1,
EFEMP1, TNNC1, PTGER2, KCNA10, MIR31, TNNI3, CDK6, SYNE3, SCUBE3, ANXA2, NECTIN2, MMP10, MIR125B1, THY1, GLI1, PTGS1, EPB41L4A-AS1, FBLN5, APEX1, UCN, FOXO1, CCR8, TXNIP, MIR200B, PRKCH,
MIR26A1, TRPC3, PITX2, TNFSF9, MMP12, ADM, GATA1, TAL1, ESR1, TSPAN9, ZNF580, FOXH1, MBP, PDGFRA, EGR1, CTHRC1, CD47, PHLDB2, TIAM1, HMGCR, FSTL1, ADRA1A, BAD, RGCC, BPI,
ACKR3, IL15, LGALS8, PKP4, ABCC9, GPBP1, SMC4, RHOD, HMOX2, AGT, GPR55, LPAR2, CAMTA1, GBP1, MIR143, CST3, SOX18, LPP, PDCD10, IKBKB, CD81, SETD7, SMTN, F2RL2, TXN,
MYLK, AFDN, LAMC1, ADIPOQ, TRPM7, KDR, SERPINA1, KCNQ4, NR2F2, IL10, SRF, CHGA, SLIT3, HIVEP3, LDHA, ITLN1, NAMPT, EPO, SIRPA, ESM1, TIMP3, PKN1, PTGS2, ACVRL1, ROCK2,
SOAT1, SPRY4, FOS, F2R, TRPC6, MMP1, PPBP, ARHGAP42, MIR126, IL2, CSF1, MMP9, TFAM, PLAT, VHL, MEP1B, IL19, BMPR1B, LARP6, ITGA6, BMP4, ITGA5, STC1, ZFAT, CAV1,
HIF1A, ERBB2, CKLF, ENAH, MMP3, CBS, EPCAM, VIM, CAMK2G, APOA1, HOXA10, SBDS, ADAMTS13, RB1, PDPN, PLCG1, FOXP3, MACC1, CADM2, PLIN2, MAPT, FOXM1, PROX1, RAPGEF3, ECE1,
TPT1, ABCA6, CD40, STIM1, GLO1, IL22, DDIT3, F10, MIRLET7G, PTPN11, ALOX12, IGF1, MIR145, TYK2, NOL3, ANXA3, ATP2A2, GJA4, SPARC, ACTA2, KCNMB1, PTPRB, TAC3, AKT2, CCR5,
ABCB1, CYP2C8, ANGPT4, GPX1, PLCB1, MIR205, NPPA, GIT1, TBX20, TGS1, CTSL, TRPV4, SLC2A12, MCM2, STAT6, CEL, CYP26B1, SREBF1, TWIST1, APLNR, TGM2, FGB, UCN3, SDC1, MEF2A,
HDAC7, ALPL, ANGPT1, HSP90AA1, NOD2, NCF1, BIRC5, FETUB, NR4A1, PRKD2, RHOJ, ERG, MDM2, TAB1, CTNNB1, CYSLTR2, MMP7, RELA, SPRR3, GHRL, COL4A1, ARRB1, HMGB1, LOXL1, HSPD1,
IGF1R, IDH1, NOTCH4, HGF, NMU, EDNRB, CLOCK, MFGE8, SLC19A1, NAB2, ANXA5, APLN, RETN, SELE, SOD3, MCAM, GLI2, TFAP2A, ATF3, OAZ1, TNFAIP3, HMOX1, PPARGC1B, CDH2, FABP3,
FURIN, BCL11A, NDRG4, LATS2, SHH, WARS1, PRKAA1, F12, ITGB2, CCND2, GPR3, NFKBIL1, PTEN, CCR6, SELPLG, CD151, MIR223, EDIL3, FOXO4, KCNJ8, ANKH, CD82, IL1A, RECK, MAPK3,
BMPER, MKI67, GDF2, DUSP1, LTF, AKAP13, GNB3, KCNS3, AQP1, NPY2R, KLK1, FUT8, PRKCA, OPRL1, CSNK1A1, BCAR1, GAPDH, MIR16-1, RGS2, ANXA7, HAS1, TAB2, KCNA5, YES1, SPP1,
SCUBE2, PROK1, KNG1, ARID1B, AFP, ADRA2B, ABL1, CD226, PDPK1, DICER1, FGD5, CSF2, SLC5A1, AGER, BSG, PPIA, RUNX2, SFTPD, SLC9A1, TGFB3, PARP1, FYN, NR2F1, CLIC4, KLHL20,
MPO, OLR1, FAS, IL27, TNFRSF1A, USP5, KLF4, MAPK1, IL18, EGLN1, MSX2, S100A8, THBD, MSRA, SELL, PAK1, UNC5B, LIPC, MYOCD, HAND1, STIP1, CCL11, RIPK3, HSPG2, P2RX4,
CD36, TNFSF10, UTS2, AGTR1, TRIB1, CYP1A1, IL12A, CDKN2A-AS1, PAX8, SLC2A1, GH1, HAS3, KLK3, LTB4R, LAMA4, AHR, DDX39B, HRH3, RTN4, MMP2, RARB, HPGD, IL13, TMBIM1, VLDLR,
BMPR2, ESRRG, SARS1, PTPN1, CCR2, PTN, AGTRAP, KCNK3, THBS1, HEY2, CCNB1, LEPR, ACE, MRTFB, TRPM3, TLR3, GDF15, PTK2, PDGFC, TP53, NR1H4, CAMP, ENG, FGG, UTS2B,
TIMP1, PPP1R12A, ANGPT2, CDC42, NOTCH1, FGF1, MADCAM1, SERPINE1, NFE2L2, LIPG, PRKCD, CDKN2A, TFPI, PLXDC1, EPHX2, HAS2, IFNG, ACE2, ILK, TLR9, CD34, CXCL1, LAMA3, MYB, TNFRSF10B,
BCAM, ITGAV, FADS1, ITGA4, KRAS, EDNRA, EPHB2, NR4A2, THBS2, TNF, TH, FGFR2, PLA2G7, COL1A2, MIR21, BRCA1
